Organism: Homo sapiens
Source: ChEA3 tissue library, other lower GI
Content: genes co-expressed with the factor in samples of this tissue

Co-expressed genes (300):
YIPF4 RBM22P2 PRXL2C CD200 MRPS17P1 WHAMM TMEM266 SLC35E3 GMEB1 AC025335.1 C17orf75 ZBTB8B SCAND2P PNPT1 ZNF793 CACNG8 ZNF283 CMB9-22P13.1 RP11-307A17.2 DUSP28 ZNF383 ZBTB8A ZNF382 ZNF556 ZNF99
PGBD4 CCL16 MGC2752 CHST12 NETO2 E2F3P2 RSPH3 GOSR1 ZNF554 VASH2 C3orf62 MEMO1 GEMIN6 RP11-346I3.2 ZBTB25 AC073065.3 AP006285.1 AP006285.2 FAM227A RP11-111M22.2 ZNF791 METTL21A RP11-2I17.1 ATP1A4 ZNF8
C5AR2 TRAPPC2 UPF2 BTBD7P1 METTL2B SGO2 DIRAS2 ZKSCAN3 ORC6 CTRC MPV17L AC110926.4 DYNC1I2 ZNF302 C15orf40 TTPAL ZNF101 BNIPL EIF5B CICP27 ZNF506 BBS5 WDR31 OR7D2 RP11-358L22.2
DDX46 SCRG1 DRAXIN CACNA1A SLC4A8 DNAJC7 HSPA4L DNAL1 NOS2P3 RP11-354K4.1 AAK1 RFC1 XPNPEP3 TAF1D RHD EXPH5 CD28 CDK11A USP8 IFT54 MCF2L2 RNFT2 ETFBKMT TBCCD1 DHFR2
SLC25A33 RP5-1198O20.5 NEK5 MOBP EFCAB11 TMEM213 SLC36A2 SPRYD4 LARP1B CCL5 ZNF7 NMNAT1 LIN28A RASEF ZNF26 ST18 RP11-531F16.3 ZNF396 GBP1P1 TRIM72 TOP1 TRIM73 CFAP97D1 LYPD5 DNAAF1
ZNF70 CLNK PRRG3 LRRC2 AC074019.2 SRP19 SPATA31A7 HRK C6orf141 SYAP1 CCR4 CEP104 RP11-566K19.12 NSRP1 MANSC1 AK9 HCAR1 DDX59 ZNF844 CYP1A2 RPS6P20 ZIM3 LRRD1 LRTOMT AC069542.1
ART3 RNASE10 FRMPD1 SLAMF6 ALG14 ZFP42 ZNF483 TMEM192 YTHDC1 METAP2 RP4-569D19.5 BNIP3P28 LYRM7 GPAA1P2 FBXW12 P2RX5-TAX1BP3 POLR1C POLN SLTM ACOT9 POLR1G RP1-34L19.1 GFOD2 BBOF1 CSPP1
ZNF850 PHACTR4 CCNB3P1 PAX2 CFAP221 CTD-2521M24.4 ARID4B HOGA1 CNR2 RP11-345J4.5 NUBPL MYT1L ZNF321P ZNF774 SKA1 RP4-701O16.5 PEX26 FAM133B HEBP2 RP11-570L14.1 HYKK SLC35E1 ANKRD12 RP11-124D2.7 MITD1
ELOCP33 GDPGP1 STAG3L3 RP11-383F6.1 SNX29P2 CTB-167G5.6 SNX22 MTO1 PCNX2 TRIM16L ZNF431 ARHGAP42P5 TATDN3 FBXL20 TUBD1 ZSCAN5A RPP14 PUS1 FTLP6 AC111200.2 AP1M1 KCNG4 KIR3DX1 FAM177A1 PIDD1
OPA3 CLIP1 TSPAN10 RASGRP3 ANKLE2 SLC35E4 FBXO27 RPS6KA5 ZNF620 CEP126 ZNF583 RP11-1223D19.1 FAM221A LTBR SH2D3A SLC24A1 ARB2A CEP89 PROSER2 ZNF665 TSLIG3C STPG1 RNPC3 CABP4 RSRC2
LRRFIP1 AHI1 MTND4P30 HEPACAM ERC2 GPR155 ERICH1 SAG AP5S1 ZC3H13 ZPR1 RPL32P3 SRGAP1 ABCB5 TMPRSS3 CRIPTO3 TLCD2 ZNF835 ZDHHC24 AC004953.1 NANOG RALBP1 CWC25 UBE2Q2P1 PPP1R13L
HFE MIR9-1HG SEC62 TRNAU1AP F2RL3 RP11-680E19.1 PPIG DMC1 IWS1 RP11-270M14.1 MIR1915HG TMEM130 LILRA2 BEST1 NPFFR1 RP11-451G4.2 TRIM41 LRRC69 EIF3J CA5A ZNF891 CDHR4 ZNF713 HMGB1P39 TRUB2

Transcription factor: ZNF567 (zinc finger protein 567)
